Conus regius: curated Gene Ontology annotations
Source: UniProt-GOA
Evidence codes: EXP inferred from experiment

extracellular region (cellular component, GO:0005576)
- P85023 (Conotoxin Reg12b): located in, EXP PMID:17153339
- P85022 (Conotoxin Reg12d): located in, EXP PMID:17153339
- P0DPJ3 (Conotoxin reg3d): located in, EXP PMID:29283511
- A0A2I6EDM8 (Conotoxin reg3f): located in, EXP PMID:29283511
- P85021 (Conotoxin Reg3b): located in, EXP PMID:17153339
- P0DOZ3 (Conotoxin reg6(gamma)): located in, EXP PMID:17153339
- P84197 (Conotoxin Rg11a): located in, EXP PMID:15581690
- P0DPJ2 (Conotoxin reg3c): located in, EXP PMID:29283511
- P85020 (Conotoxin Reg12h): located in, EXP PMID:17153339
- P85011 (Alpha-conotoxin-like Reg1e): located in, EXP PMID:17153339
- P85009 (Alpha-conotoxin-like Reg1b/Reg1c): located in, EXP PMID:17153339
- P85013 (Alpha-conotoxin RegIIA): located in, EXP PMID:22108175; located in, EXP PMID:17153339
- P85016 (Conotoxin Reg12a): located in, EXP PMID:17153339
- P0DPJ8 (Conotoxin reg3m): located in, EXP PMID:29283511
- P85019 (Conotoxin Reg12g): located in, EXP PMID:17153339
- P0DPJ6 (Conotoxin reg3i): located in, EXP PMID:29283511
- P85018 (Conotoxin Reg12f): located in, EXP PMID:17153339
- C0HJA8 (Alpha-conotoxin-like RgIB): located in, EXP PMID:23533449
- P85017 (Conotoxin Reg12e): located in, EXP PMID:17153339
- P0DPJ5 (Conotoxin reg3g): located in, EXP PMID:29283511
- A0A2I6EDN5 (Conotoxin reg3a): located in, EXP PMID:29283511
- P0DQO8 (Conotoxin reg3l): located in, EXP PMID:29283511
- A0A2I6EDL4 (Conotoxin reg3h): located in, EXP PMID:29283511
- A0A2I6EDL2 (Conotoxin reg3k): located in, EXP PMID:29283511
- A0A2I6EDL5 (Reg12l): located in, EXP PMID:17153339
- P0DPJ7 (Conotoxin reg3j): located in, EXP PMID:29283511
